Disease: dengue hemorrhagic fever
Species: Homo sapiens
Database: Rat Genome Database disease ontology annotations
Description: A dengue disease that occurs when a person experiences a second infection with a heterologous Dengue virus (Orthoflavivirus denguei) serotype, which is transmitted by Aedes mosquito bite. The infection has symptom hemorrhagic lesions of the skin, has symptom thrombocytopenia, has symptom reduction in the fluid part of the blood, and has symptom high fever. Four distinct Dengue virus serotypes have been identified.
Identifier: DOID:12206
Synonyms: dengue haemorrhagic fever; DHF; hemorrhagic dengue; Philippine Hemorrhagic Fever; severe dengue; Singapore hemorrhagic fever
Parent terms: is a dengue disease
Evidence codes: EXP inferred from experiment; HEP high-throughput expression pattern; IAGP association of genotype and phenotype; IEP expression pattern

Genes annotated directly (12):
- KIR3DS1 (killer cell immunoglobulin like receptor, three Ig domains and short cytoplasmic tail 1): ameliorates, IAGP PMID:32524212
- TAP2 (transporter 2, ATP binding cassette subfamily B member): susceptibility, IAGP PMID:18071882
- CD1D (CD1d molecule): disease progression, IEP PMID:24945350
- IL21 (interleukin 21): severity, IEP PMID:24858204
- IFNL1 (interferon lambda 1): ameliorates, IAGP PMID:31981768
- OSBP (oxysterol binding protein): HEP PMID:28241052
- SLC6A4 (solute carrier family 6 member 4): severity, IAGP PMID:30452889
- CD209 (CD209 molecule): severity, IAGP PMID:15838506 | susceptibility, IAGP PMID:21245921
- CLEC5A (C-type lectin domain containing 5A): EXP from CTD PMID:18496526
- FCGR2A (Fc gamma receptor IIa): susceptibility, IAGP PMID:22817980
- MICB (MHC class I polypeptide-related sequence B): EXP from CTD PMID:22001756
- PLCE1 (phospholipase C epsilon 1): EXP from CTD PMID:22001756
